Organism: Rattus norvegicus
Source: miEAA, GO Annotations indirect mature

microRNAs (3):
- rno-miR-181c-5p
- rno-miR-199a-5p
- rno-miR-27a-3p

microRNA set: B cell proliferation involved in immune response (GO:0002322)
